Compounds and their targets, Probes & Drugs
Organism: Homo sapiens
Each line gives the genes, then the name.

SCN9A (biochemical pActivity 7.28) -> PD191090
SCN9A (biochemical pActivity 7.28) -> PD191223
SCN9A (biochemical pActivity 7.28; cellular pActivity 7.28) -> PD189083
SCN9A (biochemical pActivity 7.28; cellular pActivity 7.28) -> PD190311
SCN9A (biochemical pActivity 7.28; cellular pActivity 7.28) -> PD191677
SCN9A (biochemical pActivity 7.28; cellular pActivity 7.28) -> PD192323
SCN9A (biochemical pActivity 7.29; cellular pActivity 7.29) -> PD190482
SCN9A (biochemical pActivity 7.29; cellular pActivity 7.29) -> PD190494
SCN9A (biochemical pActivity 7.3) -> PD190541
SCN9A (biochemical pActivity 7.3) -> PD190584
SCN9A (biochemical pActivity 7.3) -> PD190585
SCN9A (biochemical pActivity 7.3) -> PD190586
SCN9A (biochemical pActivity 7.3) -> PD190691
SCN9A (biochemical pActivity 7.3) -> PD190692
SCN9A (biochemical pActivity 7.3) -> PD191439
SCN9A (biochemical pActivity 7.3); SCN5A (biochemical pActivity 6.5; cellular pActivity 6.5) -> PD192026
SCN9A (biochemical pActivity 7.3); SCN5A (biochemical pActivity 6.96) -> PD190344
SCN9A (biochemical pActivity 7.31) -> PD189885
SCN9A (biochemical pActivity 7.31) -> PD190043
SCN9A (biochemical pActivity 7.31; cellular pActivity 7.3) -> PD191636
SCN9A (biochemical pActivity 7.31; cellular pActivity 7.31) -> PD189365
SCN9A (biochemical pActivity 7.32) -> PD191087
SCN9A (biochemical pActivity 7.33; cellular pActivity 7.33) -> PD188991
SCN9A (biochemical pActivity 7.33; cellular pActivity 7.33) -> PD191737
SCN9A (biochemical pActivity 7.33; cellular pActivity 7.33) -> PD192123
SCN9A (biochemical pActivity 7.34) -> PD191228
SCN9A (biochemical pActivity 7.35) -> PD189340
SCN9A (biochemical pActivity 7.35) -> PD190962
SCN9A (biochemical pActivity 7.35) -> PD191327
SCN9A (biochemical pActivity 7.35; cellular pActivity 7.35) -> PD192356
SCN9A (biochemical pActivity 7.36) -> PD189275
SCN9A (biochemical pActivity 7.36) -> PD189461
SCN9A (biochemical pActivity 7.36) -> PD190583
SCN9A (biochemical pActivity 7.36) -> PD190819
SCN9A (biochemical pActivity 7.36) -> PD191227
SCN9A (biochemical pActivity 7.37; cellular pActivity 7.37) -> PD189983
SCN9A (biochemical pActivity 7.38) -> PD190164
SCN9A (biochemical pActivity 7.39) -> PD189963
SCN9A (biochemical pActivity 7.39) -> PD190582
SCN9A (biochemical pActivity 7.39); SCN5A (biochemical pActivity 6.09) -> PD192197
